Set: Cognition (GO:0050890)
Species: Homo sapiens
Database: Enrichr library GO Biological Process 2026
Set type: genes annotated to a Gene Ontology biological process
Resource: http://www.geneontology.org/

Genes (52):
APP, BBS4, BGLAP, C12orf57, C5AR1, CBR3, CHD7, CHMP2B, CHRNA4, CHRNA7, CHRNB2, CTNS, CUX2, CYFIP1, DGCR2, DOP1B, FAM107A, GNAS, GPR155, GPR158, GRM5, GTF2A1L, HLA-DRA, HOXA1, INS,
JAKMIP1, LCE1D, LHCGR, LINS1, MAGT1, METTL23, MFSD2A, MGAT3, NF1, NIPBL, NSUN5, OR52B4, PTCHD1, RP9, SETD5, SHROOM4, SLC1A4, SLC8A2, SOBP, ST3GAL4, STRA6, TAAR5, TH, TMPRSS11E, TNF,
TTC8, TUSC3
